MP_ABNORMAL_PROLACTIN_LEVEL
Mus musculus, MSigDB 2026.2.Mm, Mammalian Phenotype Ontology

anomalous concentration of the hormone that stimulates milk secretion

Exact source: MP:0003970

Members (35):
Sst, Lats1, Lep, Nos2, Pgr, Lhx3, Trpc5, Ghrhr, Prlr, Crebrf, Mark2, Insm1, Prl, Adcyap1, Gnrh1, Gabbr1, Irs2, Cyp19a1, Drd2, Slc30a10, Phf6, Prop1, Mir205hg, Ube2q1, Lama2,
Cort, Mir205, Npepps, Trhr, Esr1, Sox2, Pou1f1, Gabrb1, Ghr, Npc1
